Mis6-Sim4 complex
Macaca mulatta, Gene Ontology annotations

A protein complex that forms part of the inner kinetochore, which is involved in the loading of the centromeric histone h3 variant CENP-A onto centromeres and in centromere specific heterochromatin formation. The complex contains about 12 proteins, of which two are known as Mis6 and Sim4 in S. pombe and CENP-I and CENP-H in human.

Identifier: GO:0031511
Synonyms: Mis6-Mal2-Sim4 centromere complex; Sim4 complex
Parent terms: is a protein-containing complex; part of inner kinetochore
Aspect: cellular component
Evidence codes: IBA biological aspect of ancestor

Genes annotated directly (1):
- CENPO (centromere protein O): part of, IBA
